Organism: Homo sapiens
Source: miEAA, NPInter precursor

microRNAs (1):
- hsa-mir-6807

microRNA set: ZNF12
